Therapeutic Target Database, literature-reported target

Drugs by highest clinical status
Terminated: BALANOL (inhibitor)
Investigative: ISIS 7942; ISIS 7948; chelerythrine (inhibitor); 8-Octyl-benzolactam-V9 (inhibitor); PROSTRATIN (inhibitor); Bisindolylmaleimide-I (inhibitor); RO-316233 (inhibitor)

Function: Mediates cell adhesion to the extracellular matrix via integrin-dependent signaling, by mediating angiotensin-2-induced activation of integrin beta-1 (ITGB1) in cardiac fibroblasts. Phosphorylates MARCKS, which phosphorylates and activates PTK2/FAK, leading to the spread of cardiomyocytes. Involved in the control of the directional transport of ITGB1 in mesenchymal cells by phosphorylating vimentin (VIM), an intermediate filament (IF) protein. In epithelial cells, associates with and phosphorylates keratin-8 (KRT8), which induces targeting of desmoplakin at desmosomes and regulates cell-cell contact. Phosphorylates IQGAP1, which binds to CDC42, mediating epithelial cell-cell detachment prior to migration. In HeLa cells, contributes to hepatocyte growth factor (HGF)-induced cell migration, and in human corneal epithelial cells, plays a critical role in wound healing after activation by HGF. During cytokinesis, forms a complex with YWHAB, which is crucial for daughter cell separation, and facilitates abscission by a mechanism which may implicate the regulation of RHOA. In cardiac myocytes, regulates myofilament function and excitation coupling at the Z-lines, where it is indirectly associated with F-actin via interaction with COPB1. During endothelin-induced cardiomyocyte hypertrophy, mediates activation of PTK2/FAK, which is critical for cardiomyocyte survival and regulation of sarcomere length. Plays a role in the pathogenesis of dilated cardiomyopathy via persistent phosphorylation of troponin I (TNNI3). Involved in nerve growth factor (NFG)-induced neurite outgrowth and neuron morphological change independently of its kinase activity, by inhibition of RHOA pathway, activation of CDC42 and cytoskeletal rearrangement. May be involved in presynaptic facilitation by mediating phorbol ester-induced synaptic potentiation. Phosphorylates gamma-aminobutyric acid receptor subunit gamma-2 (GABRG2), which reduces the response of GABA receptors to ethanol and benzodiazepines and may mediate acute tolerance to the intoxicating effects of ethanol. Upon PMA treatment, phosphorylates the capsaicin- and heat-activated cation channel TRPV1, which is required for bradykinin-induced sensitization of the heat response in nociceptive neurons. Is able to form a complex with PDLIM5 and N-type calcium channel, and may enhance channel activities and potentiates fast synaptic transmission by phosphorylating the pore-forming alpha subunit CACNA1B (CaV2. 2). In prostate cancer cells, interacts with and phosphorylates STAT3, which increases DNA-binding and transcriptional activity of STAT3 and seems to be essential for prostate cancer cell invasion. Downstream of TLR4, plays an important role in the lipopolysaccharide (LPS)-induced immune response by phosphorylating and activating TICAM2/TRAM, which in turn activates the transcription factor IRF3 and subsequent cytokines production. In differentiating erythroid progenitors, is regulated by EPO and controls the protection against the TNFSF10/TRAIL-mediated apoptosis, via BCL2. May be involved in the regulation of the insulin-induced phosphorylation and activation of AKT1. Calcium-independent, phospholipid- and diacylglycerol (DAG)-dependent serine/threonine-protein kinase that plays essential roles in the regulation of multiple cellular processes linked to cytoskeletal proteins, such as cell adhesion, motility, migration and cell cycle, functions in neuron growth and ion channel regulation, and is involved in immune response, cancer cell invasion and regulation of apoptosis.
EC number: EC 2.7.11.13
Class: mRNA target
Synonyms: Protein kinase C epsilon type (mRNA); Protein Kinase C epsilon (mRNA); PKCE (mRNA); PKC epsilon (mRNA); NPKC-epsilon (mRNA)
Gene: PRKCE
Target: PKC-epsilon messenger RNA (PRKCE mRNA)
